GO term: stimulatory killer cell immunoglobulin-like receptor signaling pathway
Species: Bos taurus
Database: Gene Ontology annotations
Description: The series of molecular signals initiated by a ligand binding to a killer cell immunoglobulin-like receptor capable of cellular activation.
Identifier: GO:0002222
Synonyms: stimulatory killer cell immunoglobulin-like receptor signalling pathway; stimulatory KIR signaling pathway
Parent terms: is a innate immune response activating cell surface receptor signaling pathway
Aspect: biological process
Evidence codes: ISS sequence or structural similarity

Genes annotated directly (1):
- TYROBP (transmembrane immune signaling adaptor TYROBP): involved in, ISS
